Organism: Aspergillus nidulans FGSC A4
Source: Gene Ontology annotations
Aspect: molecular function
Evidence codes: IBA biological aspect of ancestor; IEA electronic annotation; ISS sequence or structural similarity

Genes annotated directly (6):
- ANIA_07554 (oxidative DNA demethylase): enables, IEA
- ANIA_00592 (putative RNA binding protein MSSP-2): enables, IBA
- ANIA_01340 (polyadenylate-binding protein): enables, IBA; IEA
- pab1 (polyadenylate-binding protein fabM): enables, IBA; ISS PMID:8978035
- pan3: enables, IBA
- ANIA_03919 (mRNA-binding protein NAB2): enables, IBA; IEA

GO term: poly(A) binding
Binding to a sequence of adenylyl residues in an RNA molecule, such as the poly(A) tail, a sequence of adenylyl residues at the 3' end of eukaryotic mRNA.
Identifier: GO:0008143
Synonyms: poly(A) binding, within an RNA molecule; poly(rA) binding; poly-A binding; polyadenylate binding
Parent terms: is a poly-purine tract binding
